Influenza A virus (A/Leningrad/134/17/1957(H2N2)): curated Gene Ontology annotations
Source: UniProt-GOA
Evidence codes: ISS sequence or structural similarity

host cell cytoplasm (cellular component, GO:0030430)
- PA (Protein PA-X): located in, ISS

host cell nucleus (cellular component, GO:0042025)
- PA: located in, ISS
